Organism: Mus musculus
Source: Alliance of Genome Resources disease annotations
Evidence codes: IEA electronic annotation; TAS traceable author statement

Associated genes (7):
- Coq2 (coenzyme Q2 4-hydroxybenzoate polyprenyltransferase): implicated via orthology, IEA based on COQ2 (Sce)
- Coq4 (coenzyme Q4): implicated via orthology, IEA based on COQ4 (Sce)
- Coq5 (coenzyme Q5 methyltransferase): implicated via orthology, IEA based on COQ5 (Sce)
- Coq8a (coenzyme Q8A): implicated via orthology, IEA based on COQ8 (Sce), Coq8 (Dme)
- Coq8b (coenzyme Q8B): implicated via orthology, IEA based on COQ8 (Sce), Coq8 (Dme)
- Coq9 (coenzyme Q9): implicated, TAS (Coq9<tm1.1Lcl>) PMID:23255162 | implicated via orthology, IEA based on COQ9 (Sce)
- Pdss2 (prenyl (solanesyl) diphosphate synthase, subunit 2): implicated, TAS (Pdss2<kd>) PMID:23150520

Further genes annotated to more specific terms (3):
Pdss1 Coq6 Coq7

Disease: coenzyme Q10 deficiency disease
A mitochondrial metabolism disease that is characterized by a deficiency of CoQ10 resulting from reduced biosynthesis.
Identifier: DOID:0050730
Synonyms: coenzyme Q deficiency; CoQ Deficiency; primary coenzyme Q10 deficiency; primary CoQ10 deficiency; ubiquinone deficiency
Parent terms: is a mitochondrial metabolism disease; is a Ataxia; is a Muscle Weakness
Child terms with annotated genes: primary coenzyme Q10 deficiency 1 (1); primary coenzyme Q10 deficiency 2 (1); primary coenzyme Q10 deficiency 3 (1); primary coenzyme Q10 deficiency 4 (2); primary coenzyme Q10 deficiency 5 (1); primary coenzyme Q10 deficiency 6 (1); primary coenzyme Q10 deficiency 7 (1); primary coenzyme Q10 deficiency 8 (1); primary coenzyme Q10 deficiency 9 (1)
